WDFY2
Homo sapiens, Enrichr library BioPlex 2017

Set type: proteins that physically interact with the named protein or belong to its complex
Resource: http://bioplex.hms.harvard.edu/

Genes (22):
DNTTIP1, ERCC6L, PALLD, NUP58, CCDC51, SLC7A3, MIEF1, FIBP, ZBED1, CHERP, DAP3, MESD, GPD2, UTP6, DSN1, NUP54, VAMP3, U2SURP, RUFY1, RBM17, C2CD5, EFNB1
